MCF2L2
Homo sapiens, Harmonizome dataset Pathway Commons Protein-Protein Interactions

MCF.2 cell line derived transforming sequence-like 2.  (NCBI Entrez Gene Database, 23101)

Link: http://www.ncbi.nlm.nih.gov/gene/23101
Set type: interacting protein
Association: protein-protein associations from low-throughput or high-throughput protein-protein interaction data
Measurement: association by data aggregation

Genes (333):
ABCA1, ABCA9, ABCB1, ABRA, ACACA, ACACB, ACTC1, ADAMTS20, ADNP, AGK, AGPAT1, AHNAK, AHNAK2, AIFM2, AJAP1, ALPK3, ANLN, AP4B1, ARFGAP1, ARG1, ARHGAP29, ARID4B, ARID5B, ATM, ATP5F1C,
ATP5PO, ATP6V1D, BAHCC1, BICRA, BPTF, BRD10, BRWD1, BUB1, C4A, CACNA1C, CACNA1G, CALCOCO2, CALD1, CAVIN3, CBFB, CCM2L, CDC26, CDC42EP1, CDK5RAP2, CDV3, CENPV, CEP170, CEP55, CFAP91, CFL1,
CHAF1B, CHCHD2, CKAP4, CLEC11A, CLSTN1, CMYA5, CNOT11, CNOT4, CNTN5, CPSF2, CROCC, CSF1, CSMD2, CTBP1, CTR9, CYBA, CYP2U1, DACT1, DDX24, DDX47, DDX51, DENND3, DENND6B, DHX58, DIAPH3,
DIP2B, DIRAS2, DNAH8, DNAJB12, DPM1, DUSP15, DYNC1H1, DYNC1LI1, DYNLRB1, EHHADH, ELFN1, ELL3, EP400, EPC1, ERBIN, ERP44, ETV3, ETV6, EXOSC1, FAF2, FAM117B, FANCM, FASTKD1, FERMT3, FLNA,
FN1, FOSL2, FOXC2, FRMD6, FRMPD4, FZD10, FZR1, GABRR1, GEMIN5, GFPT1, GPR158, GSK3B, GTF3C4, H1-1, H2AC21, H2AC4, H2AZ1, H2BC14, H2BC7, H3-3A, HADHB, HCFC2, HDAC2, HIRA, HK1,
HNRNPC, HOXA10, HOXB5, HSD17B4, HSPA1L, HSPA5, HSPB1, HSPD1, IGF2BP2, IL16, IL1B, IMMT, INSM1, ITGAL, JUN, KALRN, KANK2, KARS1, KCNG3, KIAA0319, KIF12, KIF20B, KLF10, KMT2A, KPNA2,
KPNA3, LAMA3, LBX2, LCN12, LGALS1, LGALS7B, LIMS1, LOX, LRP1B, LUZP1, MAGEB10, MAGI1, MAP1A, MAP3K1, MAP3K5, MAP3K7, MAP7D1, MAST4, MATN4, MAX, MCM4, MCTP2, MED12L, MEGF10, MFHAS1,
MIB1, MIDEAS, MRGBP, MRPL14, MRTFA, MTRF1, MUC3A, MUC5AC, MYC, MYO18A, MYO1D, NAIP, NAT10, NAV3, NCOR1, NCOR2, NFIL3, NOMO2, NPC1L1, NPR1, NPTX2, NRDC, NUP98, OBSCN, OPHN1,
OTUD4, PADI2, PALD1, PCBP2, PDHA2, PDLIM4, PDS5B, PFDN2, PGD, PHF20, PHF6, PITX2, PKM, PLA2G4A, PLEKHH1, PLOD2, PML, POLG, POLR3A, POP4, PPA2, PPIP5K2, PPP2R3B, PREX2, PRG4,
PRKAR1B, PRR11, PRRC2A, PSMA3, PSMC1, PSMD2, PTBP1, QPCTL, RAB11FIP5, RAD50, RAG1, RALGAPA1, RBFA, RBFOX2, RBM10, RBM39, RFX7, RIMS2, RPL26L1, RPP30, RPRD2, RPS16, RPS2, RPS21, RPS27L,
RRM1, RRP1B, RUNX1, RUNX2, SACS, SAMD9L, SBNO2, SDF4, SDHA, SEC11C, SERPINH1, SETX, SGO2, SH3RF1, SHANK2, SHE, SIPA1L3, SIRT1, SLC25A10, SMARCA5, SMC6, SMTN, SMYD4, SNRPD2, SNRPF,
SNX19, SPATA31H1, SQOR, ST6GALNAC6, SUCLG1, SUCLG2, SYNCRIP, SYNE1, TAF2, TBL2, TDG, TENM2, TEX2, TMEM131L, TMPRSS11A, TNFRSF18, TNPO1, TNR, TNS2, TPH1, TPP1, TRABD2A, TRAK1, TRAP1, TRPM1,
TRRAP, TUBA4A, TUBB3, TUBB6, TUFM, TXN, UBA1, UBA52, UBTF, UQCRFS1, USP10, USP36, USP48, USP9Y, WDFY3, WIPF1, WRN, XKRX, XYLT1, YAF2, YBX1, ZBTB18, ZBTB40, ZC3H18, ZC3H7B,
ZFHX3, ZNF106, ZNF354B, ZNF541, ZNF586, ZNF703, ZNF740, ZZEF1
